GO term: nucleolar peripheral inclusion body
Species: Schizosaccharomyces pombe
Database: Gene Ontology annotations
Description: Inclusion bodies located at the nucleolar periphery where several nuclear factors are reversibly aggregated and sequestered during acute heat stress or starvation.
Identifier: GO:0140602
Synonyms: nucleolar rings; NuRs
Parent terms: is a nuclear inclusion body
Aspect: cellular component
Evidence codes: IDA direct assay; IEA electronic annotation

Genes annotated directly (22):
- plo1 (Polo kinase Plo1): is active in, IDA (existence overlaps cellular response to heat) PMID:33176152
- cnd1 (condensin complex non-SMC subunit Cnd1): is active in, IDA (existence overlaps cellular response to heat) PMID:33176152
- hht1 (histone H3 h3.1): is active in, IDA (existence overlaps cellular response to heat) PMID:33176152
- cdc13 (G2/M B-type cyclin Cdc13): is active in, IDA (existence overlaps cellular response to heat) PMID:33176152; IDA PMID:37128864
- alm1 (nucleoporin Alm1): is active in, IDA (existence overlaps cellular response to heat) PMID:33176152
- clp1 (Cdc14 family protein phosphatase Clp1): is active in, IDA (existence overlaps cellular response to heat) PMID:33176152; IDA PMID:37128864
- hsp104 (heat shock protein Hsp104): is active in, IDA (existence overlaps cellular response to heat) PMID:33176152
- mas5 (DNAJ domain-containing protein Mas5): is active in, IDA (existence overlaps cellular response to heat) PMID:37446379
- ssa1 (heat shock protein Ssa1): is active in, IDA (existence overlaps cellular response to heat) PMID:33176152 | located in, IEA
- cdc2 (cyclin-dependent protein kinase Cdk1/Cdc2): is active in, IDA PMID:37128864
- cdc5 (splicing factor Cdc5): is active in, IDA (existence overlaps cellular response to heat) PMID:33176152
- ark1 (aurora kinase): is active in, IDA (existence overlaps cellular response to heat) PMID:33176152
- rrp6 (exosome 3'-5' exoribonuclease subunit Rrp6): is active in, IDA (existence overlaps cellular response to heat) PMID:33176152
- pab2 (poly(A)-binding protein Pab2): is active in, IDA (existence overlaps cellular response to heat) PMID:33176152
- mex67 (nucleoporin Mex67): is active in, IDA (existence overlaps cellular response to heat) PMID:33176152
- red1 (protein Red1): is active in, IDA (existence overlaps cellular response to heat) PMID:33176152
- ssa2 (heat shock protein Ssa2): is active in, IDA (existence overlaps cellular response to heat) PMID:33176152; IDA (existence overlaps cellular response to heat) PMID:37446379 | located in, IEA
- hht2 (histone H3 h3.2): is active in, IDA (existence overlaps cellular response to heat) PMID:33176152
- reb1 (RNA polymerase I transcription termination factor/ RNA polymerase II transcription factor Reb1): is active in, IDA (existence overlaps cellular response to heat) PMID:33176152
- nup211 (nucleoporin nup211): is active in, IDA (existence overlaps cellular response to heat) PMID:33176152
- nup85 (nucleoporin Nup85): is active in, IDA (existence overlaps cellular response to heat) PMID:33176152
- nup132 (nucleoporin, WD repeat Nup132): is active in, IDA (existence overlaps cellular response to heat) PMID:33176152
